GO term: immune response-regulating cell surface receptor signaling pathway
Species: Gallus gallus
Database: Gene Ontology annotations
Description: The series of molecular signals initiated by an extracellular ligand binding to a receptor on the surface of the target cell capable of activating, perpetuating, or inhibiting an immune response.
Identifier: GO:0002768
Synonyms: immune response-regulating cell surface receptor signalling pathway
Parent terms: is a immune response-regulating signaling pathway; is a cell surface receptor signaling pathway
Child terms with annotated genes: immune response-activating cell surface receptor signaling pathway (153); Fc receptor signaling pathway (9)
Aspect: biological process
Evidence codes: IBA biological aspect of ancestor

Genes annotated directly (3):
- CD40 (CD40 molecule): involved in, IBA
- LOC107050724 (proto-oncogene vav-like): involved in, IBA
- VAV3 (vav 3 guanine nucleotide exchange factor): involved in, IBA

Further genes annotated to more specific terms (155):
A0A3Q3ASC7, A0A8V0X4K5, A0A8V0X4T0, A0A8V0X6J6, A0A8V0X6W0, A0A8V0X6W5, A0A8V0XA14, A0A8V0XCU2, A0A8V0XE51, A0A8V0XJ34, A0A8V0XS33, A0A8V0XU73, A0A8V0XYT6, A0A8V0YKA4, A0A8V0YTA4, A0A8V0YZ20, A0A8V0YZA1, A0A8V0YZN7, A0A8V0YZP4, A0A8V0YZS7, A0A8V0YZX2, A0A8V0YZX3, A0A8V0Z0H2, A0A8V0Z0Z1, A0A8V0Z212,
A0A8V0Z6S0, A0A8V0Z7M0, A0A8V1A2V7, ABL1, BCAR1, BCL2, BG1, BG3, BG5, BG8, BGV, BLEC1, BLEC3, BMX, BTK, BTNL13, BTNL14, BTNL15A, C3AR1, C5AR1, CD14, CD247, CD276, CD28, CD38,
CD3E, CD79B, CD8A, CMKLR1, DENND1B, EIF2B1, EIF2B2, EIF2B3, EIF2B4, EIF2B5, FCER1G, FER, FYB1, FYB2, FYN, GATA3, GPLD1, GRB2, HHLA2, ICOSLG, INFG, IRAK2, ITK, KHDRBS1, KIT,
KLHL6, LAT2, LCK, LOC100857817, LOC101747821, LOC101748987, LOC101751912, LOC107049158, LOC107049168, LOC107053306, LOC107053324, LOC121106473, LOC121106480, LOC121106949, LOC121110775, LOC121110778, LOC121113232, LOC121113234, LOC121113327, LOC121113331, LOC121113333, LOC124416945, LOC124417056, LOC415616, LOC427665,
LY96, MOG, MYD88, MYO1G, NCKAP1L, NFATC2, NFKB1, NFKBIZ, NOS2, NR4A3, PCASP1, PDE4B, PDE4D, PIK3AP1, PLEKHA1, PRAM1, PRKCB, PRKCE, PTPN22, PTPRC, RAB11FIP2, RC3H1, RC3H2, RFTN1, RGCC,
RIPK2, S100A14, SH2B1, SH2D6, SIVA1, SKAP1, SLC39A6, SYK, TEC, THEMIS, THY1, TIRAP, TLR4, TNFRSF21, TNIP2, TNIP3, TRAF6, TRIL, TXK, VTCN1, WNK1, YLEC12, YLEC44, YLEC46, YLEC50,
YLEC53, YLEC62, YLEC8, ZAP70, ZC3H12A
